Organism: Mus musculus
Source: Alliance of Genome Resources disease annotations
Evidence codes: IEA electronic annotation; TAS traceable author statement

Associated genes (1):
- Asah1 (N-acylsphingosine amidohydrolase 1): implicated, TAS (Asah1<tm1.1Medin>) PMID:37231125 | implicated via orthology, IEA based on ASAH1 (Hsa)

Disease: spinal muscular atrophy with progressive myoclonic epilepsy
A motor neuron disease characterized by severe and progressive myoclonic epilepsy and lower-motor-neuron disease that has material basis in homozygous or compound heterozygous mutation in the ASAH1 gene on chromosome 8p22.
Identifier: DOID:0111527
Synonyms: hereditary myoclonus and progressive distal muscular atrophy; hereditary myoclonus-progressive distal muscular atrophy syndrome; hereditary myoclonus with progressive distal muscular atrophy; Jankovic Rivera syndrome; SMA-PME; SMAPME
Parent terms: is a autosomal recessive disease; is a childhood spinal muscular atrophy; is a distal myopathy; is a progressive myoclonus epilepsy
